# fructose uniporter activity

Organism: Mus musculus
Source: Gene Ontology annotations
Aspect: molecular function
Evidence codes: ISO sequence orthology

Enables the transfer of a solute or solutes from one side of a membrane to the other according to the reaction: fructose(out) = fructose(in).

Genes annotated directly (1):
- Slc2a8 (solute carrier family 2, (facilitated glucose transporter), member 8): enables, ISO PMID:10671487

Identifier: GO:0015284
Parent terms: is a fructose transmembrane transporter activity; is a hexose uniporter activity
